Organism: Xenopus tropicalis
Source: Alliance of Genome Resources disease annotations
Evidence codes: IEA electronic annotation

Associated genes (1):
- cftr (cystic fibrosis transmembrane conductance regulator): implicated via orthology, IEA based on CFTR (Hsa), Cftr (Rno)

Further genes annotated to more specific terms (1):
- adgrg2 (adhesion G protein-coupled receptor G2)

Disease: congenital bilateral absence of vas deferens
A male infertility that is characterized by bilateral absence of the vas deferens resulting in obstroctive azoospermia and male infertility.
Identifier: DOID:0111862
Synonyms: absence of vas deferens; absent vasa; CAVD; CBAVD; congenital absence of vas deferens; congenital aplasia of vas deferens
Parent terms: is a X-linked monogenic disease; is a physical disorder; is a azoospermia
Child terms with annotated genes: X-linked congenital bilateral absence of vas deferens (1); autosomal recessive congenital bilateral absence of vas deferens (1)
